# abolished protein sumoylation during vegetative growth

Organism: Schizosaccharomyces pombe
Source: PomBase single-locus phenotype annotations

A cellular process phenotype observed in the vegetative growth phase of the life cycle in which the sumoylation of one or more specific proteins, or of specific protein sites, does not occur.

Genes whose perturbation gives this phenotype (5):
- cnd3 (condensin complex non-SMC subunit Cnd3): cnd3-K870R (amino_acid_mutation, Not assayed or wild type, Western blot assay) PMID:31072933
- hus5 (small ubiquitin-like modifier-conjugating enzyme Hus5): hus5.62 (amino_acid_mutation, Not assayed or wild type, Western blot assay) PMID:11600706
- lem2 (LEM domain nuclear inner membrane protein Heh1/Lem2): lem2-K7R (amino_acid_mutation, Not assayed or wild type, Western blot assay) PMID:37970674
- pli1 (SUMO E3 ligase Pli1): pli1delta (deletion, Western blot assay) PMID:31072933
- tpz1 (telomere-protecting protein): tpz1-K242R (amino_acid_mutation, Not assayed or wild type, Western blot assay) PMID:24925530

Identifier: FYPO:0005934
Synonyms: protein sumoylation abolished during vegetative growth
Parent terms: is a abolished protein modification during vegetative growth; is a abnormal protein sumoylation during vegetative growth
